Organism: Homo sapiens
Source: Enrichr library ARCHS4 TFs Coexp
Set type: genes whose expression correlates most with the named gene across public RNA-seq samples
Resource: http://amp.pharm.mssm.edu/archs4

Genes (299):
ABHD17B, ABHD18, ABI2, AC007040.11, AC007906.1, AC008565.1, AC129778.2, AC156455.2, ACSL6, ACTL10, ADAMTSL3, ADGRG2, AGO3, AKAP9, AKT3, AL049794.1, ANK2, ANKRD10, ANKRD12, ANKRD20A3P, ANKRD36, ANKRD36B, ANKRD36BP2, ANKRD36C, ANKS1B,
APC, ARHGAP21, ARID1B, ARID4A, ARL17B, ASB3, ASPA, ASTN2, ATP6AP1L, ATP8B4, ATP9B, ATRX, BAZ2B, BLTP1, BPTF, BRAF, BRWD1, C10orf88, C21orf91, C2orf81, C2orf92, C5orf34, CA13, CAPNS2, CAPS2,
CATSPER2, CCDC14, CCDC144A, CCDC40, CCDC88A, CCDC90B, CCND2, CD46, CDC42BPA, CEP152, CEP290, CEP350, CEP83, CFAP69, CFAP97D1, CHD2, CHD7, CHIAP2, CHRNA5, CLK4, CNST, CPLANE1, CRB1, CREB1, CROCCP3,
CTB-134H23.3, DAAM1, DCDC1, DLEU1, DPP10, DPYSL2, DST, DYNC2I1, EEA1, EFCAB3, EFCAB5, EFCAB6, ENPP4, EPB41L4A, EPC1, EPM2AIP1, ERV3-1, ETNK1, EXOC6, FAM228B, FBXL20, FBXW7, FER, FGGY, FOXL2NB,
FRG1HP, FRK, FSIP2, FZD3, GABPA, GATD1, GJC3, GPATCH2L, GRID1, GSG1, GTF2IP7, HCAR1, HERC4, HNRNPDL, HTN1, HTRA4, IFT81, IGDCC4, IGFL4, INTS6, INTU, JAKMIP2, JAM2, KANSL1L, KAT6B,
KCNH8, KCNV1, KIAA1328, KIF18A, KIF21A, KIF3A, KLHDC1, KLHL11, KMT2C, KMT2E, LDHAL6CP, LOC440461, LRP2BP, LRRC49, LRRC4C, LRRTM4, LUC7L3, MAB21L3, MAGI2, MAGOH2P, MAP1B, MAP2, MAPK10, MARCKS, MBD5,
MCM9, MDM4, METTL25, MINDY2, MIPOL1, MKLN1, MPPED2, MTCO1P28, MYCBP2, MYEF2, N4BP2L2, NEDD4, NEMF, NOXO1, NPHP3, NSD3, ODF2L, OLA1P3, OR4A14P, OR7E94P, PAAF1, PAK3, PATE4, PCCA, PCDH17,
PCDHA10, PCDHA4, PEAK1, PEX1, PGAM1P7, PHF10, PHIP, PIAS2, PIBF1, PNISR, POGZ, POU5F2, PPIP5K2, PPP1R9A, PPP5D1P, PPWD1, PRELID2, RALGAPA1, RASAL2, RBL1, RBM25, RBM28, RBMX, RCOR3, REV3L,
RGPD5, RGPD6, RNPC3, RP1-313L4.4, RP11-1023L17.1, RP11-124L9.2, RP11-252A24.2, RP11-307A17.2, RP11-386I23.1, RP11-535M15.2, RP11-646I6.3, RP11-74M13.4, RPAP2, RSPRY1, S100PBP, SANBR, SCAPER, SCLT1, SDCCAG8, SENP6, SETBP1, SFT2D2, SHC4, SHPRH, SIGLEC8,
SLC14A2, SLC25A43, SNRPCP3, SNTG1, SOX3, SOX6, SPATA6L, SRGAP2B, SRGAP2C, SSBP2, STXBP4, SUZ12P1, SYNE2, TCF4, TET2, TEX9, TIGD1, TIGD7, TMEM192, TMUB2, TNRC6B, TRIM2, TRIP11, TTC21B, TTC3,
TUT4, UBE3A, UBXN2B, UGGT2, USP32P1, USP33, USP41P, VEZT, VPS13B, VPS13C, WDR17, WHAMMP3, WSB1, ZBTB20, ZBTB25, ZBTB37, ZDHHC15, ZFP90, ZKSCAN1, ZMAT1, ZMYM6, ZNF254, ZNF264, ZNF280D, ZNF292,
ZNF354C, ZNF37A, ZNF37BP, ZNF419, ZNF438, ZNF470, ZNF471, ZNF529, ZNF542P, ZNF548, ZNF562, ZNF572, ZNF579, ZNF610, ZNF619, ZNF626, ZNF675, ZNF681, ZNF782, ZNF790, ZNF808, ZNF827, ZNF891, ZNF91

Gene set: CHD9 human tf ARCHS4 coexpression
